Disease: biliary tract disease
Species: Rattus norvegicus
Database: Alliance of Genome Resources disease annotations
Description: A hepatobiliary disease that is located in the biliary tract.
Identifier: DOID:9741
Synonyms: BILIARY TRACT ABNORMALITY; biliary tract diseases
Parent terms: is a hepatobiliary disease
Child terms with annotated genes: biliary tract benign neoplasm (141); gallbladder disease (80); cholelithiasis (10); bile duct disease (354)
Further genes annotated only to more specific terms: 392
Evidence codes: IEA electronic annotation

Associated genes (1):
- Fgf2 (fibroblast growth factor 2): marker via orthology, IEA based on FGF2 (Hsa)
